pulmonary sarcoidosis
Xenopus laevis, Alliance of Genome Resources disease annotations

A sarcoidosis that is characterized by noncaseating granulomatous infiltration of the lungs and supporting lymph nodes, bilateral hilar adenopathy, and pulmonary issues, has symptom shortness of breath, fatigue, wheezing, and chronic cough, and develops_from a type IV hypersensitivity reaction.

Identifier: DOID:13406
Synonyms: lung sarcoidosis
Parent terms: is a sarcoidosis; is a interstitial lung disease
Evidence codes: IEA electronic annotation

Associated genes (59):
- abo.2.L (ABO, alpha 1-3-N-acetylgalactosaminyltransferase and alpha 1-3-galactosyltransferase gene 2 L homeolog): implicated via orthology, IEA based on ABO (Hsa)
- abo.3.L (ABO, alpha 1-3-N-acetylgalactosaminyltransferase and alpha 1-3-galactosyltransferase gene 3 L homeolog): implicated via orthology, IEA based on ABO (Hsa)
- abo.4.L (ABO, alpha 1-3-N-acetylgalactosaminyltransferase and alpha 1-3-galactosyltransferase gene 4 L homeolog): implicated via orthology, IEA based on ABO (Hsa)
- abop.L: implicated via orthology, IEA based on ABO (Hsa)
- ada.2.S (adenosine deaminase, gene 2 S homeolog): marker via orthology, IEA based on ADA (Hsa)
- ada.L (adenosine deaminase L homeolog): marker via orthology, IEA based on ADA (Hsa)
- ada.S (adenosine deaminase S homeolog): marker via orthology, IEA based on ADA (Hsa)
- bdnf.L (brain-derived neurotrophic factor L homeolog): marker via orthology, IEA based on BDNF (Hsa)
- bdnf.S (brain-derived neurotrophic factor S homeolog): marker via orthology, IEA based on BDNF (Hsa)
- c3.L (complement C3 L homeolog): marker via orthology, IEA based on C3 (Hsa)
- c3.S (complement C3 S homeolog): marker via orthology, IEA based on C3 (Hsa)
- ccl5.L (chemokine (C-C motif) ligand 5 L homeolog): marker via orthology, IEA based on CCL5 (Hsa)
- ccl5.S (chemokine (C-C motif) ligand 5 S homeolog): marker via orthology, IEA based on CCL5 (Hsa)
- ccr7.L (C-C motif chemokine receptor 7 L homeolog): marker via orthology, IEA based on CCR7 (Hsa)
- ccr7.S (C-C motif chemokine receptor 7 S homeolog): marker via orthology, IEA based on CCR7 (Hsa)
- cftr.L (cystic fibrosis transmembrane conductance regulator L homeolog): implicated via orthology, IEA based on CFTR (Hsa)
- cftr.S (cystic fibrosis transmembrane conductance regulator S homeolog): implicated via orthology, IEA based on CFTR (Hsa)
- crp.2.L (C-reactive protein, pentraxin-related, gene 2 L homeolog): marker via orthology, IEA based on CRP (Hsa)
- crp.2.S (C-reactive protein, pentraxin-related, gene 2 S homeolog): marker via orthology, IEA based on CRP (Hsa)
- crp.4.L (C-reactive protein, pentraxin-related, gene 4 L homeolog): marker via orthology, IEA based on CRP (Hsa)
- crp.L (C-reactive protein, pentraxin-related L homeolog): marker via orthology, IEA based on CRP (Hsa)
- cxcl10.L (C-X-C motif chemokine ligand 10 L homeolog): marker via orthology, IEA based on CXCL10 (Hsa)
- cxcl10.S (C-X-C motif chemokine ligand 10 S homeolog): marker via orthology, IEA based on CXCL10 (Hsa)
- cxcl9.S (C-X-C motif chemokine ligand 9 S homeolog): marker via orthology, IEA based on CXCL9 (Hsa)
- cxcr3.L (C-X-C motif chemokine receptor 3 L homeolog): marker via orthology, IEA based on CXCR3 (Hsa)
- cxcr3.S (C-X-C motif chemokine receptor 3 S homeolog): marker via orthology, IEA based on CXCR3 (Hsa)
- cyba.L (cytochrome b-245 alpha polypeptide L homeolog): implicated via orthology, IEA based on CYBA (Hsa)
- cyba.S (cytochrome b-245 alpha polypeptide S homeolog): implicated via orthology, IEA based on CYBA (Hsa)
- egr1.L (early growth response 1 L homeolog): marker via orthology, IEA based on EGR1 (Hsa)
- egr1.S (early growth response 1 S homeolog): marker via orthology, IEA based on EGR1 (Hsa)
- gc.S (group-specific component (vitamin D binding protein) S homeolog): marker via orthology, IEA based on GC (Hsa)
- hmox1.L (heme oxygenase 1 L homeolog): marker via orthology, IEA based on HMOX1 (Hsa)
- hmox1.S (heme oxygenase 1 S homeolog): marker via orthology, IEA based on HMOX1 (Hsa)
- il18.L (interleukin 18 gene 1 L homeolog): marker via orthology, IEA based on IL18 (Hsa)
- il18.S (interleukin 18 gene 1 S homeolog): marker via orthology, IEA based on IL18 (Hsa)
- il18r1.L (interleukin 18 receptor 1, gene 1 L homeolog): marker via orthology, IEA based on IL18R1 (Hsa)
- lta.L (lymphotoxin alpha L homeolog): implicated via orthology, IEA based on LTA (Hsa)
- lta.S (lymphotoxin alpha S homeolog): implicated via orthology, IEA based on LTA (Hsa)
- ngf.L (nerve growth factor L homeolog): marker via orthology, IEA based on NGF (Hsa)
- ngf.S (nerve growth factor S homeolog): marker via orthology, IEA based on NGF (Hsa)
- nos2.L (nitric oxide synthase 2 L homeolog): marker via orthology, IEA based on NOS2 (Hsa)
- nos2.S (nitric oxide synthase 2 S homeolog): marker via orthology, IEA based on NOS2 (Hsa)
- nr3c1.L (nuclear receptor subfamily 3 group C member 1 L homeolog): marker via orthology, IEA based on NR3C1 (Hsa)
- nr3c1.S (nuclear receptor subfamily 3 group C member 1 S homeolog): marker via orthology, IEA based on NR3C1 (Hsa)
- ntf3.L (neurotrophin 3 L homeolog): marker via orthology, IEA based on NTF3 (Hsa)
- ntf3.S (neurotrophin 3 S homeolog): marker via orthology, IEA based on NTF3 (Hsa)
- ntrk1.L (neurotrophic receptor tyrosine kinase 1 L homeolog): marker via orthology, IEA based on NTRK1 (Hsa)
- ntrk1.S (neurotrophic receptor tyrosine kinase 1 S homeolog): marker via orthology, IEA based on NTRK1 (Hsa)
- sftpa1.L (surfactant protein A1 L homeolog): marker via orthology, IEA based on SFTPA1 (Hsa)
- tgfb1.L (transforming growth factor beta 1 L homeolog): implicated via orthology, IEA based on TGFB1 (Hsa)
- tgfb1.S (transforming growth factor beta 1 S homeolog): implicated via orthology, IEA based on TGFB1 (Hsa)
- tlr2.L (toll like receptor 2 L homeolog): marker via orthology, IEA based on TLR2 (Hsa)
- tlr2.S (toll like receptor 2 S homeolog): marker via orthology, IEA based on TLR2 (Hsa)
- tnc.L (tenascin C L homeolog): marker via orthology, IEA based on TNC (Hsa)
- tnc.S (tenascin C S homeolog): marker via orthology, IEA based on TNC (Hsa)
- tnf.L (tumor necrosis factor L homeolog): implicated via orthology, IEA based on TNF (Hsa)
- tnf.S (tumor necrosis factor S homeolog): implicated via orthology, IEA based on TNF (Hsa)
- vip.L (vasoactive intestinal peptide L homeolog): implicated via orthology, IEA based on VIP (Hsa)
- vip.S (vasoactive intestinal peptide S homeolog): implicated via orthology, IEA based on VIP (Hsa)
